Organism: Rattus norvegicus
Source: miEAA, miRWalk GO mature

microRNAs (8):
rno-miR-132-3p, rno-miR-150-5p, rno-miR-181a-5p, rno-miR-21-5p, rno-miR-290, rno-miR-342-3p, rno-miR-34a-5p, rno-miR-494-3p

microRNA set: GO0045211 postsynaptic membrane
